Disease: muscular dystrophy-dystroglycanopathy type B3
Species: Homo sapiens
Database: Alliance of Genome Resources disease annotations
Description: A muscular dystrophy-dystroglycanopathy type B that has material basis in homozygous or compound heterozygous mutation in the POMGNT1 gene on chromosome 1p34.1.
Identifier: DOID:0112378
Synonyms: congenital muscular dystrophy-dystroglycanopathy with impaired intellectual development, type B3; congenital muscular dystrophy, POMGNT1-related; MDDGB3; MUSCULAR DYSTROPHY-DYSTROGLYCANOPATHY (CONGENITAL WITH INTELLECTUAL DISABILITY), TYPE B3; Muscular Dystrophy-Dystroglycanopathy (congenital with mental retardation), Type B, 3
Parent terms: is a autosomal recessive disease; is a muscular dystrophy-dystroglycanopathy type B; is a intellectual disability
Evidence codes: IAGP association of genotype and phenotype

Associated genes (1):
- POMGNT1 (protein O-linked mannose N-acetylglucosaminyltransferase 1 (beta 1,2-)): implicated, IAGP
